Increased Susceptibility To Ischemic Brain Injury MP:0003076
Mus musculus, Enrichr library MGI Mammalian Phenotype Level 4 2024

Set type: genes associated with a phenotype
Resource: http://www.informatics.jax.org/

Genes (22):
- Akt1s1 (AKT1 substrate 1)
- Cacna1a (calcium channel, voltage-dependent, P/Q type, alpha 1A subunit)
- Cd1d1 (CD1d1 antigen)
- Cnr1 (cannabinoid receptor 1)
- Entpd1 (ectonucleoside triphosphate diphosphohydrolase 1)
- Gpx1 (glutathione peroxidase 1)
- Gsn (gelsolin)
- Hspa12a (heat shock protein family A (Hsp70) member 12A)
- Hspa1b (heat shock protein family A (Hsp70) member 1B)
- Hyou1 (hypoxia up-regulated 1)
- Kcnk2 (potassium channel, subfamily K, member 2)
- Malat1 (metastasis associated lung adenocarcinoma transcript 1 (non-coding RNA))
- Mrpl3 (mitochondrial ribosomal protein L3)
- Ndrg4 (N-myc downstream regulated gene 4)
- Nfe2l2 (nuclear factor, erythroid derived 2, like 2)
- Notch3 (notch 3)
- Plp2 (proteolipid protein 2)
- Pspn (persephin)
- Stip1 (stress-induced phosphoprotein 1)
- Tmbim6 (transmembrane BAX inhibitor motif containing 6)
- Ung (uracil DNA glycosylase)
- Uqcrc1 (ubiquinol-cytochrome c reductase core protein 1)
